Organism: Homo sapiens
Source: miEAA, miRTarBase mature

microRNAs (4):
- hsa-miR-93-5p
- hsa-miR-221-3p
- hsa-miR-33a-5p
- hsa-miR-130b-3p

microRNA set: NR2C2AP
